positive regulation of RNA biosynthetic process
Mus musculus, Gene Ontology annotations

Any process that activates or increases the frequency, rate or extent of RNA biosynthetic process.

Identifier: GO:1902680
Synonyms: positive regulation of RNA anabolism; positive regulation of RNA biosynthesis; positive regulation of RNA formation; positive regulation of RNA synthesis; up regulation of RNA anabolism; up regulation of RNA biosynthesis
Parent terms: is a positive regulation of macromolecule biosynthetic process; is a positive regulation of RNA metabolic process; is a regulation of RNA biosynthetic process
Regulates: positively regulates RNA biosynthetic process
Child terms with annotated genes: positive regulation of single stranded viral RNA replication via double stranded DNA intermediate (2); positive regulation of DNA-templated transcription (1760)
Aspect: biological process
Further genes annotated only to more specific terms: 1760
Evidence codes: IEA electronic annotation; ISO sequence orthology

Genes annotated directly (2):
- Nmd3 (NMD3 ribosome export adaptor): involved in, IEA; ISO
- Il1b (interleukin 1 beta): involved in, IEA; ISO
